Transcription factor: TCP11 (AT5G08330)
Species: Arabidopsis thaliana
Database: AGRIS AtRegNet

DAP-seq targets, PMID 27203113 (2555):
4CL1, A/N-InvB, AAH, ABCB16, ABCB21, ABCB23, ABCC12, ABCC2, ABCE1, ABCF1, ABCG11, ABCG2, ABCG22, ABCG29, ABCG30, ABCG41, ABCI14, ABI2, ABR1, ACA10, ACC2, ACD2, ACHT5, ACL5, ACLB-1,
ACO2, ACP4, ACR8, ACR9, ACS2, ACS5, ACS7, ACYB-2, ADC2, ADF6, ADS1, AFH1, AFH14, AFO, AGL102, AGL104, AGL21, AGL42, AGL6, AGO9, AGP1, AGP15, AGP22, AHG1, AHG2,
AHL18, AHL19, AHL20, AHL22, AIB, AIL7, AILP1, AK-LYS1, ALD1, ALDH11A3, ALE1, ALN, ALPHA-VPE, ANAC087, AOC3, AP2, APC6, APE2, APL, APL3, APM1, APO3, APO4, APT1, APX1,
ARA7, ARF19, ARGOS, ARI11, ARI6, ARIA, ARK2, ARL2, ARP4, ARV2, ASE2, ASL15, ASL9, AST91, ASY1, AT-HSFA7B, AT1G01073, AT1G01260, AT1G01320, AT1G01453, AT1G01490, AT1G01870, AT1G02020, AT1G02070, AT1G02228,
AT1G02270, AT1G02391, AT1G02460, AT1G02660, AT1G02890, AT1G03040, AT1G03545, AT1G03720, AT1G03830, AT1G04000, AT1G04150, AT1G04290, AT1G04480, AT1G04645, AT1G04720, AT1G04990, AT1G05135, AT1G05410, AT1G05550, AT1G05650, AT1G05770, AT1G05835, AT1G06002, AT1G06070, AT1G06149,
AT1G06170, AT1G06240, AT1G06330, AT1G06560, AT1G06580, AT1G06700, AT1G06710, AT1G06925, AT1G07025, AT1G07310, AT1G07380, AT1G07520, AT1G07700, AT1G07870, AT1G07970, AT1G08040, AT1G08910, AT1G09010, AT1G09390, AT1G09890, AT1G10160, AT1G10280, AT1G10538, AT1G10880, AT1G11120,
AT1G11265, AT1G11940, AT1G12180, AT1G12190, AT1G12230, AT1G12490, AT1G12990, AT1G13540, AT1G13670, AT1G13780, AT1G13830, AT1G13940, AT1G14180, AT1G14580, AT1G14650, AT1G14710, AT1G14780, AT1G14810, AT1G14970, AT1G15290, AT1G15740, AT1G15757, AT1G15800, AT1G16790, AT1G17400,
AT1G17540, AT1G17910, AT1G18000, AT1G18610, AT1G18700, AT1G18900, AT1G19485, AT1G19680, AT1G19880, AT1G20070, AT1G20132, AT1G20390, AT1G20400, AT1G20580, AT1G20670, AT1G20770, AT1G20875, AT1G20880, AT1G20890, AT1G21260, AT1G21400, AT1G21529, AT1G21530, AT1G21630, AT1G21835,
AT1G22060, AT1G22065, AT1G22550, AT1G22560, AT1G22600, AT1G22910, AT1G23220, AT1G23620, AT1G23724, AT1G24160, AT1G24256, AT1G24265, AT1G24300, AT1G24440, AT1G25520, AT1G26771, AT1G27040, AT1G27050, AT1G27290, AT1G27330, AT1G27350, AT1G27595, AT1G27620, AT1G27750, AT1G28280,
AT1G28375, AT1G28447, AT1G29090, AT1G29220, AT1G29660, AT1G29670, AT1G29980, AT1G30170, AT1G30350, AT1G30440, AT1G30540, AT1G30690, AT1G30820, AT1G30870, AT1G31100, AT1G31550, AT1G32460, AT1G32520, AT1G32890, AT1G32970, AT1G33010, AT1G33360, AT1G33420, AT1G33430, AT1G33450,
AT1G33670, AT1G33710, AT1G33810, AT1G33910, AT1G34041, AT1G34110, AT1G34220, AT1G34230, AT1G35220, AT1G35420, AT1G35614, AT1G35780, AT1G35920, AT1G35960, AT1G36010, AT1G36225, AT1G36360, AT1G36420, AT1G36730, AT1G36732, AT1G37000, AT1G37030, AT1G37170, AT1G37669, AT1G37999,
AT1G38185, AT1G41855, AT1G41930, AT1G42050, AT1G42120, AT1G42200, AT1G42230, AT1G42440, AT1G42590, AT1G43005, AT1G43020, AT1G43150, AT1G43320, AT1G43387, AT1G43624, AT1G43680, AT1G43690, AT1G43715, AT1G43740, AT1G43760, AT1G43775, AT1G43920, AT1G43940, AT1G43980, AT1G44040,
AT1G44050, AT1G44070, AT1G44830, AT1G46552, AT1G48080, AT1G48490, AT1G48510, AT1G48950, AT1G49390, AT1G50140, AT1G50630, AT1G50770, AT1G51172, AT1G51840, AT1G52060, AT1G52615, AT1G53190, AT1G53690, AT1G53780, AT1G53810, AT1G54260, AT1G54430, AT1G54445, AT1G54520, AT1G55210,
AT1G55535, AT1G56120, AT1G56220, AT1G57600, AT1G58230, AT1G58235, AT1G58320, AT1G58561, AT1G58590, AT1G59910, AT1G60080, AT1G60095, AT1G60150, AT1G60340, AT1G60410, AT1G60480, AT1G60890, AT1G61100, AT1G61640, AT1G61660, AT1G61665, AT1G62045, AT1G62290, AT1G62301, AT1G62420,
AT1G62480, AT1G63340, AT1G63630, AT1G63640, AT1G63750, AT1G64130, AT1G64140, AT1G64142, AT1G64260, AT1G64470, AT1G64500, AT1G64560, AT1G65032, AT1G65870, AT1G66210, AT1G66290, AT1G66330, AT1G67000, AT1G67238, AT1G67328, AT1G67750, AT1G68140, AT1G68360, AT1G68552, AT1G68620,
AT1G68650, AT1G69000, AT1G69150, AT1G69300, AT1G69730, AT1G70185, AT1G70420, AT1G70620, AT1G70630, AT1G70750, AT1G71110, AT1G71240, AT1G71360, AT1G72175, AT1G72220, AT1G72240, AT1G72390, AT1G72510, AT1G72700, AT1G73110, AT1G73340, AT1G73490, AT1G74060, AT1G74150, AT1G74330,
AT1G74360, AT1G74640, AT1G74940, AT1G75070, AT1G75388, AT1G75570, AT1G75670, AT1G75717, AT1G75810, AT1G76360, AT1G76460, AT1G77040, AT1G77160, AT1G77200, AT1G77750, AT1G77880, AT1G78020, AT1G78230, AT1G78850, AT1G78860, AT1G78880, AT1G78882, AT1G78895, AT1G79030, AT1G79470,
AT1G79570, AT1G80130, AT1G80133, AT1G80440, AT1G80745, AT1G80831, AT1G80960, AT2G01023, AT2G01037, AT2G01275, AT2G01610, AT2G01840, AT2G01970, AT2G01990, AT2G02650, AT2G02660, AT2G02690, AT2G02890, AT2G02960, AT2G03010, AT2G03250, AT2G03500, AT2G04041, AT2G04500, AT2G04510,
AT2G04580, AT2G04795, AT2G04850, AT2G05110, AT2G05120, AT2G05518, AT2G05580, AT2G05632, AT2G05670, AT2G05680, AT2G05760, AT2G06125, AT2G06140, AT2G06180, AT2G06220, AT2G06270, AT2G06390, AT2G06540, AT2G06560, AT2G06600, AT2G06830, AT2G06870, AT2G06922, AT2G07160, AT2G07215,
AT2G07240, AT2G07455, AT2G07635, AT2G07660, AT2G07687, AT2G07730, AT2G07780, AT2G07788, AT2G07791, AT2G08986, AT2G09187, AT2G09800, AT2G09910, AT2G09970, AT2G10020, AT2G10130, AT2G10210, AT2G10250, AT2G10253, AT2G10256, AT2G10300, AT2G10310, AT2G10330, AT2G10430, AT2G10590,
AT2G10600, AT2G10770, AT2G10830, AT2G10910, AT2G10940, AT2G10965, AT2G10970, AT2G11166, AT2G11200, AT2G11220, AT2G11310, AT2G11405, AT2G11600, AT2G11610, AT2G11651, AT2G11820, AT2G11930, AT2G11970, AT2G12330, AT2G12340, AT2G12475, AT2G12500, AT2G12640, AT2G12945, AT2G13180,
AT2G13240, AT2G13410, AT2G13469, AT2G13542, AT2G13720, AT2G13865, AT2G13990, AT2G14020, AT2G14060, AT2G14380, AT2G14590, AT2G14630, AT2G15012, AT2G15025, AT2G15042, AT2G15160, AT2G15380, AT2G15410, AT2G15500, AT2G15540, AT2G15555, AT2G15640, AT2G16420, AT2G16450, AT2G16460,
AT2G16980, AT2G17320, AT2G17410, AT2G18010, AT2G18320, AT2G18360, AT2G18520, AT2G18820, AT2G18969, AT2G19090, AT2G19390, AT2G19930, AT2G19980, AT2G20230, AT2G20380, AT2G20835, AT2G21520, AT2G22030, AT2G22426, AT2G22482, AT2G23020, AT2G23270, AT2G23650, AT2G23910, AT2G23970,
AT2G24530, AT2G25260, AT2G25305, AT2G25520, AT2G25640, AT2G25697, AT2G25720, AT2G25830, AT2G26267, AT2G26610, AT2G27080, AT2G27090, AT2G27160, AT2G27540, AT2G27940, AT2G28220, AT2G28280, AT2G28390, AT2G28690, AT2G28750, AT2G28980, AT2G29070, AT2G29510, AT2G29670, AT2G30060,
AT2G31080, AT2G31210, AT2G31218, AT2G31460, AT2G31560, AT2G31670, AT2G32200, AT2G32560, AT2G32970, AT2G33000, AT2G33280, AT2G33360, AT2G33490, AT2G33640, AT2G33760, AT2G34060, AT2G34110, AT2G34123, AT2G34140, AT2G34350, AT2G34585, AT2G34670, AT2G34730, AT2G34750, AT2G35050,
AT2G35170, AT2G35360, AT2G35612, AT2G35880, AT2G36053, AT2G36110, AT2G36220, AT2G36350, AT2G36360, AT2G36916, AT2G37130, AT2G37980, AT2G38180, AT2G38255, AT2G38260, AT2G38450, AT2G38500, AT2G39870, AT2G39950, AT2G40095, AT2G40430, AT2G40640, AT2G40800, AT2G41231, AT2G41250,
AT2G41380, AT2G41480, AT2G41705, AT2G41770, AT2G41780, AT2G41890, AT2G42100, AT2G42150, AT2G42270, AT2G42520, AT2G42670, AT2G42700, AT2G42960, AT2G43120, AT2G43160, AT2G43180, AT2G43230, AT2G43340, AT2G43500, AT2G43560, AT2G43580, AT2G43800, AT2G43871, AT2G44660, AT2G44710,
AT2G44730, AT2G44830, AT2G45230, AT2G45530, AT2G45540, AT2G45590, AT2G45685, AT2G46100, AT2G46320, AT2G46380, AT2G46420, AT2G46550, AT2G46560, AT2G46580, AT2G46630, AT2G46735, AT2G46890, AT2G47250, AT2G47310, AT2G47360, AT2G47370, AT3G01085, AT3G01310, AT3G01472, AT3G01880,
AT3G02100, AT3G02290, AT3G02910, AT3G03305, AT3G03620, AT3G03670, AT3G03828, AT3G04000, AT3G04140, AT3G04850, AT3G05080, AT3G05150, AT3G05155, AT3G05230, AT3G05415, AT3G05640, AT3G05675, AT3G06090, AT3G06130, AT3G06470, AT3G06480, AT3G06530, AT3G06750, AT3G06770, AT3G07090,
AT3G07150, AT3G07190, AT3G07425, AT3G07460, AT3G07568, AT3G07830, AT3G08490, AT3G08640, AT3G08740, AT3G08762, AT3G09000, AT3G09032, AT3G09035, AT3G09040, AT3G09085, AT3G09160, AT3G09375, AT3G09540, AT3G09870, AT3G10116, AT3G10350, AT3G10415, AT3G10526, AT3G10610, AT3G10970,
AT3G11420, AT3G11590, AT3G11591, AT3G11620, AT3G11830, AT3G11960, AT3G12150, AT3G12190, AT3G12290, AT3G12370, AT3G12545, AT3G12685, AT3G12710, AT3G12835, AT3G12850, AT3G12910, AT3G12930, AT3G13040, AT3G13140, AT3G13510, AT3G13525, AT3G13630, AT3G13760, AT3G13800, AT3G13820,
AT3G13840, AT3G14025, AT3G14280, AT3G14395, AT3G14410, AT3G14840, AT3G15200, AT3G15220, AT3G15356, AT3G15380, AT3G15585, AT3G15602, AT3G15800, AT3G15870, AT3G16280, AT3G16780, AT3G16820, AT3G16850, AT3G17020, AT3G17890, AT3G18560, AT3G18640, AT3G18770, AT3G19035, AT3G19550,
AT3G19910, AT3G20015, AT3G20300, AT3G20640, AT3G21140, AT3G21215, AT3G21530, AT3G21540, AT3G21965, AT3G22270, AT3G22810, AT3G23540, AT3G23550, AT3G24710, AT3G24780, AT3G24840, AT3G25790, AT3G25840, AT3G26265, AT3G26350, AT3G26511, AT3G26539, AT3G26612, AT3G26614, AT3G26890,
AT3G27210, AT3G27250, AT3G27325, AT3G27327, AT3G27350, AT3G27400, AT3G27770, AT3G28193, AT3G28230, AT3G28310, AT3G28420, AT3G28923, AT3G29050, AT3G29220, AT3G29630, AT3G29633, AT3G29738, AT3G29776, AT3G29791, AT3G29830, AT3G30190, AT3G30220, AT3G30320, AT3G30456, AT3G30570,
AT3G30582, AT3G30710, AT3G30711, AT3G30712, AT3G30714, AT3G30715, AT3G30724, AT3G30818, AT3G30831, AT3G30834, AT3G31051, AT3G31320, AT3G31365, AT3G31367, AT3G31420, AT3G31630, AT3G32010, AT3G32029, AT3G32035, AT3G32043, AT3G32110, AT3G32180, AT3G32415, AT3G32899, AT3G32940,
AT3G32970, AT3G32975, AT3G33025, AT3G33055, AT3G33058, AT3G33069, AT3G33076, AT3G33080, AT3G33084, AT3G33100, AT3G33103, AT3G33106, AT3G33205, AT3G33572, AT3G41345, AT3G41761, AT3G41979, AT3G42047, AT3G42057, AT3G42060, AT3G42100, AT3G42179, AT3G42190, AT3G42200, AT3G42203,
AT3G42240, AT3G42316, AT3G42380, AT3G42430, AT3G42540, AT3G42590, AT3G42660, AT3G42712, AT3G42716, AT3G42794, AT3G42806, AT3G42820, AT3G42970, AT3G43050, AT3G43070, AT3G43142, AT3G43146, AT3G43153, AT3G43158, AT3G43175, AT3G43260, AT3G43270, AT3G43307, AT3G43402, AT3G43528,
AT3G43575, AT3G43610, AT3G43670, AT3G43740, AT3G43863, AT3G44005, AT3G44010, AT3G44240, AT3G44245, AT3G44330, AT3G44370, AT3G44380, AT3G44420, AT3G44605, AT3G44705, AT3G44955, AT3G45040, AT3G45093, AT3G45190, AT3G45256, AT3G45420, AT3G45440, AT3G45830, AT3G46360, AT3G46370,
AT3G46410, AT3G46430, AT3G46540, AT3G46810, AT3G47530, AT3G48195, AT3G48410, AT3G48900, AT3G49210, AT3G49230, AT3G49720, AT3G49810, AT3G49950, AT3G50340, AT3G50651, AT3G50751, AT3G50780, AT3G50910, AT3G51140, AT3G51660, AT3G51870, AT3G52055, AT3G52710, AT3G52860, AT3G53470,
AT3G53680, AT3G53950, AT3G54000, AT3G54040, AT3G54450, AT3G54470, AT3G54680, AT3G54780, AT3G54804, AT3G55160, AT3G55420, AT3G55573, AT3G55646, AT3G55735, AT3G56060, AT3G56250, AT3G56330, AT3G56370, AT3G56390, AT3G57062, AT3G57370, AT3G57680, AT3G57810, AT3G57880, AT3G57980,
AT3G58193, AT3G58430, AT3G58510, AT3G58730, AT3G58820, AT3G59040, AT3G59120, AT3G59290, AT3G60245, AT3G60310, AT3G60328, AT3G60520, AT3G60760, AT3G60960, AT3G61260, AT3G61690, AT3G61810, AT3G61826, AT3G61827, AT3G61840, AT3G61947, AT3G62060, AT3G62220, AT3G62310, AT3G62360,
AT3G62725, AT3G63020, AT3G63210, AT3G63240, AT3G63270, AT3G63290, AT3G63480, AT4G00585, AT4G00590, AT4G00780, AT4G00975, AT4G01230, AT4G01280, AT4G01330, AT4G01460, AT4G01895, AT4G02420, AT4G02655, AT4G02660, AT4G02715, AT4G02800, AT4G03310, AT4G03380, AT4G03640, AT4G03810,
AT4G03823, AT4G03840, AT4G03860, AT4G03880, AT4G03914, AT4G04000, AT4G04157, AT4G04190, AT4G04245, AT4G04250, AT4G04296, AT4G04316, AT4G04390, AT4G04392, AT4G04405, AT4G04460, AT4G04525, AT4G04601, AT4G04632, AT4G04925, AT4G04957, AT4G04972, AT4G05049, AT4G05150, AT4G05591,
AT4G06474, AT4G06497, AT4G06523, AT4G06541, AT4G06551, AT4G06552, AT4G06565, AT4G06601, AT4G06608, AT4G06609, AT4G06632, AT4G06636, AT4G06641, AT4G06644, AT4G06650, AT4G06676, AT4G06700, AT4G06720, AT4G07380, AT4G07470, AT4G07515, AT4G07516, AT4G07524, AT4G07720, AT4G07725,
AT4G07760, AT4G07806, AT4G07820, AT4G07920, AT4G07932, AT4G08020, AT4G08032, AT4G08035, AT4G08050, AT4G08056, AT4G08078, AT4G08101, AT4G08105, AT4G08110, AT4G08136, AT4G08333, AT4G08345, AT4G08351, AT4G08370, AT4G08450, AT4G08602, AT4G08760, AT4G08830, AT4G09587, AT4G09870,
AT4G09875, AT4G10010, AT4G10070, AT4G10150, AT4G10390, AT4G10500, AT4G10860, AT4G10940, AT4G11380, AT4G11410, AT4G11800, AT4G11860, AT4G12210, AT4G12370, AT4G12760, AT4G13210, AT4G13650, AT4G14135, AT4G14200, AT4G14280, AT4G16140, AT4G16155, AT4G16267, AT4G16380, AT4G16500,
AT4G16610, AT4G16750, AT4G16910, AT4G16930, AT4G17453, AT4G17560, AT4G17670, AT4G17800, AT4G17840, AT4G18280, AT4G18650, AT4G18660, AT4G18940, AT4G19470, AT4G19520, AT4G19940, AT4G20180, AT4G20365, AT4G20480, AT4G20800, AT4G20840, AT4G20920, AT4G20930, AT4G21213, AT4G21437,
AT4G21740, AT4G21770, AT4G22485, AT4G22545, AT4G22770, AT4G22820, AT4G23000, AT4G23440, AT4G23490, AT4G23635, AT4G23870, AT4G23930, AT4G24015, AT4G24030, AT4G24060, AT4G24170, AT4G24290, AT4G24610, AT4G25070, AT4G25090, AT4G25160, AT4G25260, AT4G25320, AT4G25600, AT4G25730,
AT4G25740, AT4G25870, AT4G26190, AT4G26365, AT4G26410, AT4G26490, AT4G26555, AT4G26620, AT4G26870, AT4G26910, AT4G27100, AT4G27210, AT4G27450, AT4G27657, AT4G28070, AT4G28200, AT4G28240, AT4G28550, AT4G28811, AT4G29000, AT4G29090, AT4G29310, AT4G29590, AT4G30770, AT4G30780,
AT4G30790, AT4G30820, AT4G30825, AT4G30830, AT4G30940, AT4G31196, AT4G31441, AT4G31480, AT4G31615, AT4G31790, AT4G32020, AT4G32030, AT4G32480, AT4G32620, AT4G32640, AT4G32750, AT4G32915, AT4G32920, AT4G32950, AT4G32960, AT4G33145, AT4G33180, AT4G33230, AT4G33310, AT4G33440,
AT4G33720, AT4G33970, AT4G34300, AT4G34310, AT4G34400, AT4G34790, AT4G34975, AT4G35320, AT4G35400, AT4G35720, AT4G35730, AT4G35750, AT4G35820, AT4G35880, AT4G36052, AT4G36245, AT4G36520, AT4G37240, AT4G37440, AT4G37850, AT4G37950, AT4G38340, AT4G38350, AT4G38480, AT4G38660,
AT4G38900, AT4G38950, AT4G39110, AT4G39280, AT4G39360, AT4G39404, AT4G39420, AT4G39530, AT4G39780, AT4G39900, AT4G39955, AT4G39985, AT4G40011, AT59, AT5G01010, AT5G01030, AT5G01215, AT5G01390, AT5G01715, AT5G01760, AT5G01881, AT5G01890, AT5G02000, AT5G02080, AT5G02340,
AT5G02385, AT5G02580, AT5G02760, AT5G03220, AT5G03310, AT5G03360, AT5G03370, AT5G03430, AT5G03660, AT5G03668, AT5G03890, AT5G04020, AT5G04235, AT5G04310, AT5G04780, AT5G04830, AT5G05050, AT5G05480, AT5G05880, AT5G05910, AT5G06270, AT5G06278, AT5G06590, AT5G06940, AT5G06970,
AT5G06980, AT5G07570, AT5G07572, AT5G07590, AT5G07675, AT5G07685, AT5G07800, AT5G07940, AT5G07960, AT5G07970, AT5G07980, AT5G08139, AT5G08240, AT5G08450, AT5G08480, AT5G08695, AT5G09280, AT5G09450, AT5G09513, AT5G09620, AT5G09876, AT5G10525, AT5G10820, AT5G10990, AT5G11230,
AT5G11350, AT5G11430, AT5G11940, AT5G12220, AT5G12280, AT5G13340, AT5G13548, AT5G13810, AT5G13920, AT5G14130, AT5G14230, AT5G14690, AT5G14790, AT5G14880, AT5G15000, AT5G15070, AT5G15390, AT5G15546, AT5G15670, AT5G15853, AT5G15950, AT5G16120, AT5G16250, AT5G16300, AT5G17110,
AT5G17160, AT5G17165, AT5G17262, AT5G17350, AT5G17700, AT5G18130, AT5G18140, AT5G18230, AT5G18350, AT5G18525, AT5G18540, AT5G18590, AT5G18610, AT5G18800, AT5G18940, AT5G19090, AT5G19095, AT5G19100, AT5G19700, AT5G19740, AT5G19760, AT5G19940, AT5G20181, AT5G20290, AT5G20370,
AT5G20430, AT5G20760, AT5G20880, AT5G20970, AT5G21020, AT5G21070, AT5G21105, AT5G21280, AT5G21940, AT5G22080, AT5G22315, AT5G22520, AT5G22590, AT5G22810, AT5G23212, AT5G23280, AT5G23330, AT5G23610, AT5G23700, AT5G23955, AT5G24080, AT5G24155, AT5G24580, AT5G24610, AT5G24690,
AT5G24810, AT5G24870, AT5G24915, AT5G25265, AT5G25330, AT5G25530, AT5G26100, AT5G26330, AT5G26590, AT5G26622, AT5G26775, AT5G27905, AT5G27920, AT5G27930, AT5G27970, AT5G28053, AT5G28210, AT5G28250, AT5G28410, AT5G28523, AT5G28570, AT5G28605, AT5G28642, AT5G28660, AT5G28667,
AT5G28692, AT5G28765, AT5G28880, AT5G29015, AT5G29050, AT5G29550, AT5G29560, AT5G29577, AT5G29807, AT5G29890, AT5G31804, AT5G31980, AT5G32053, AT5G32345, AT5G32410, AT5G32471, AT5G32540, AT5G32598, AT5G32623, AT5G32624, AT5G32726, AT5G33150, AT5G33175, AT5G33255, AT5G33259,
AT5G33300, AT5G33330, AT5G33393, AT5G33421, AT5G34358, AT5G34770, AT5G34828, AT5G34832, AT5G34834, AT5G34868, AT5G35000, AT5G35057, AT5G35205, AT5G35240, AT5G35331, AT5G35336, AT5G35405, AT5G35413, AT5G35416, AT5G35601, AT5G35602, AT5G35605, AT5G35610, AT5G35730, AT5G35735,
AT5G35860, AT5G35910, AT5G35935, AT5G35965, AT5G36905, AT5G37125, AT5G37250, AT5G37540, AT5G37570, AT5G38020, AT5G38192, AT5G38275, AT5G38300, AT5G38610, AT5G39010, AT5G39030, AT5G39960, AT5G40050, AT5G40250, AT5G40470, AT5G40500, AT5G40700, AT5G40790, AT5G40800, AT5G40860,
AT5G41675, AT5G41835, AT5G41840, AT5G41940, AT5G42223, AT5G42530, AT5G42635, AT5G42950, AT5G43020, AT5G43066, AT5G43185, AT5G43260, AT5G43405, AT5G43415, AT5G44040, AT5G44060, AT5G44265, AT5G44418, AT5G44720, AT5G44770, AT5G44820, AT5G45120, AT5G45210, AT5G45475, AT5G45650,
AT5G45730, AT5G45740, AT5G45905, AT5G46820, AT5G47020, AT5G47060, AT5G47430, AT5G47445, AT5G47570, AT5G48220, AT5G48340, AT5G48740, AT5G48860, AT5G49040, AT5G49120, AT5G49138, AT5G49500, AT5G49690, AT5G49746, AT5G49850, AT5G49920, AT5G50290, AT5G51110, AT5G51160, AT5G51180,
AT5G52330, AT5G52530, AT5G52650, AT5G52660, AT5G52760, AT5G53230, AT5G53440, AT5G53775, AT5G53940, AT5G54460, AT5G54860, AT5G54865, AT5G54930, AT5G54940, AT5G55180, AT5G55430, AT5G55840, AT5G56220, AT5G56240, AT5G56260, AT5G56460, AT5G56975, AT5G57000, AT5G57080, AT5G57330,
AT5G57340, AT5G57410, AT5G57580, AT5G57610, AT5G57670, AT5G57790, AT5G57885, AT5G57950, AT5G58000, AT5G58005, AT5G58110, AT5G58540, AT5G58610, AT5G59020, AT5G59360, AT5G59540, AT5G59616, AT5G60010, AT5G60130, AT5G60430, AT5G60680, AT5G60700, AT5G60840, AT5G61190, AT5G61240,
AT5G61370, AT5G61590, AT5G61835, AT5G61910, AT5G61997, AT5G62030, AT5G62080, AT5G62260, AT5G62370, AT5G62420, AT5G62570, AT5G62730, AT5G62890, AT5G62960, AT5G63040, AT5G63180, AT5G63380, AT5G63500, AT5G64030, AT5G64590, AT5G64780, AT5G64910, AT5G65030, AT5G65130, AT5G65305,
AT5G65470, AT5G65550, AT5G65820, AT5G65900, AT5G65920, AT5G66053, AT5G66240, AT5G66290, AT5G66480, AT5G66770, AT5G66810, AT5G66910, AT5G67411, AT5G67455, ATA1, ATCSLA09, ATERDJ3B, ATG8G, ATGA2OX3, ATH9, ATHB-15, ATHM3, AtLEA4-1, ATLP-1, ATML1,
ATMS1, ATOEP16-2, ATPXG2, ATR, ATRER1C1, ATSIK, ATSRL1, ATTPS6, ATXRCC1, AVP1, AXS2, AZG1, AZI1, BAG7, BAM1, BAT1, BBX16, BBX21, BBX28, BBX9, BCB, BEH4, BES1, BET9, BETA-OHASE 1,
BETA-OHASE 2, BGAL1, BGAL10, BGAL12, BGAL5, BGLU11, BGLU29, BIG, BIM1, BIO2, BIP1, BLH1, BON1, BON2, BOP1, BOR4, BPEp, BRG2, BRG3, BRI1, BRM, BRU6, BT2, BT5, BXL1,
BXL2, BZIP34, bZIP44, bZIP48, BZIP61, BZR1, CAD5, CalS7, Cand7, CAS1, CAT5, CAT8, CAX7, CAX9, CBF4, CBL1, CBL10, CBSX6, CCA1, CCoAOMT1, CCT, CCT1, CDF1, CDS1, CDT1B,
CEN2, CER1, CER2, CES, CESA1, CESA2, CESA5, CESA6, CFM2, CHC1, CHLM, CHR17, CHX12, CHX23, CHX24, CHX25, CIA2, cICDH, CINV1, CIP1, CIPK19, CIPK8, CIPK9, CKL2, CKX3,
CKX5, CKX7, CLE25, CLE45, CLPB2, CLPB4, CLPS3, CM3, CMPG2, CMT3, CNGC14, CNGC6, COBL7, COI1, COL4, COL5, COL9, COR314-TM2, COR47, cpHsc70-1, CPK26, CPL3, CPN20, CRA1, CRB,
CRF10, CRF3, CRK, CRLK1, CRN, CRR7, CRY1, CSI1, CSTF64, CSY3, CUC1, CXIP2, CYCA1;2, CYCD4;1, CYP703A2, CYP705A15, CYP706A3, CYP707A3, CYP709B2, CYP710A1, CYP710A2, CYP712A1, CYP71A18, CYP71B23, CYP735A2,
CYP76C2, CYP76C5, CYP78A6, CYP78A8, CYP79B2, CYP79B3, CYP81F3, CYP86A2, CYP86C1, CYP94D1, DAD2, DAN1, DCP2, DDF1, DECOY, DEG2, DER2.1, DET2, DGK3, DI21, DIM1B, DIN10, DIS2, DMS11, DOF2.4,
DOT5, DREB1A, DUF2, EARLI1, EBS1, ECA3, ECT10, EDA2, EDA4, EDD1, EDR1, EDS16, ELF5, ELF5A-1, ELF6, ELF7, ELF9, emb1187, EMB1444, emb2444, emb2458, emb2734, emb2742, EMB2756, EMB3142,
EME1B, EMF1, EML3, ENODL9, ENT7, EPC1, ERD14, ERF14, ERF2, ERF4, ERF8, ERL1, ERMO2, ERS1, ERS2, ESC, ESP1, EXGT-A3, EXL2, EXL3, EXO70A1, EXO70H4, EXPA2, EXPB1, F8H,
FAAH, FAB1B, FAB1D, FAD2, FAD6, FBA5, FBH3, FBR12, FBS4, FD1, FDH, Fes1B, FHL, FIB2, FKGP, FLA12, FLA17, FLA9, FP3, FRO2, FRO3, FRS3, FRS5, FRUCT5, FTSH12,
FU, GA2OX8, GA3OX2, GA3OX4, GALS1, GAMMA-ADAPTIN 1, GAMT1, GASA5, GATA11, GATA12, GATA13, GATA26, GATA27, GATA7, GAUT3, GBF2, GBF3, GBSS1, GCS1, GCT, GGH1, GGR, GGT1, GH9B10, GH9B12,
GH9B17, GH9B18, GH9B9, GID1B, GLCAK, GLDH, GLN1;4, GLP10, GLR3.5, GLR5, GLTP1, GLY3, GNL1, GolS2, GolS3, GONST2, GPAT3, GPAT5, GPAT6, GR1, GRF9, GRL, GRP2B, GRV2, GSL04,
GSL10, GSTU9, GT2, GTE2, GTE7, GXM2, GYRB1, HA1, HA2, HA3, HA9, HAI1, HAM4, HAT2, HB-1, HB-2, HB-3, HB-7, HB16, HB17, HB33, HCHIB, HD2C, HDA7, HDS,
HEMA3, HEME1, HGL1, HIPP25, HK3, HL, HMGB5, HON5, HSFA3, HSFB2A, HSFB3, HSFC1, HTA9, HTR11, HY2, HY5, HYR1, IAA10, IAA13, IAA9, IAMT1, ICL, ICR1, ICS2, IDD11,
IDD5, IDL5, ILA, ILP1, ILR2, INO, INO80, INT4, iPGAM1, iPGAM2, IPT9, IQD1, iqd2, iqd32, Iqd4, IRX12, KAK, KAN2, KAT1, KCS16, KCS18, KCS19, KIPK, KLCR2, KP1,
KT1, KUP11, KUP3, LAC13, LAC16, LAF3, LAS, LBD18, LBD4, LBD41, LCBK2, LCR10, LCR5, LCR50, LCR66, LDA, LEC1, LEJ2, Lhca5, LHCB4.2, LHCB4.3, LIF2, LIL3:1, LON1, LOX3,
LOX5, LPR1, LRP1, LRR XI-23, LSH1, LSH5, LTA3, LUG, LUL4, MAF5, MAKR1, MAN6, MAP1D, MAP65-1, MAP65-2, MBD7, MCM4, MCM6, MDAR4, MED19A, MEE20, MEE44, MEE50, MEF18, MEF22,
MEI1, MES1, Mfl1, MGL, MIPS1, MIR166a, MIR406, MIR447a, MIR447b, MIR858a, MIR862, MLP168, MOT1, MPK19, MRE11, MRLK, MS1, MS3, MS5, MSL3, MSS1, MTHFR1, MUG8, MYA1, MYB116,
MYB117, MYB118, MYB119, MYB120, MYB14, MYB17, MYB3R-5, MYB51, MYB56, MYB59, MYB64, MYB82, MYB94, MYBL2, NAC004, NAC007, NAC012, NAC019, NAC028, NAC044, NAC046, NAC048, NAC053, NAC058, NAC066,
NAC076, NAC083, NAC099, NAC101, NAC2, NAC3, NAGS2, NAM, NAS2, NBR1, NCED3, NEF1, NEK6, NET2B, NET3A, NF-YA8, NF-YB2, NFXL1, NG1, NGA2, NHX1, NIA1, NIMIN-3, NIP7;1, NMNAT,
NPSN11, NRPB6B, NRT1.6, NRT1.8, NRT2.3, NRT2.4, NSP2, NST1, NTF2A, NUDT16, NUDX25, NUP1, OASA2, OCT5, OFP1, OFP16, OLEO4, OPT6, ORA59, ORC4, ORP2B, OXP1, p24delta5, PAB2, PAB4,
PAC, PAD1, PAL3, PAO1, PAP1, PAPS1, PAPS2, PAPS3, PAR1, PARP1, PARVUS, PAT2, PCME, PDAT, PDCB3, PDH-E1 ALPHA, PDX2, PEN2, PEN3, PERK10, PERK12, PERK15, PERK5, PETE1, PEX11A,
PEX11B, PEX3-1, PEX6, PHB, PHO1;H1, PHR1, PHS2, PHT1;9, PHT4;5, PHYB, PI4K GAMMA 4, PID, PIL1, PIL2, PIP2A, PIP3, PIP5K2, PLA2-ALPHA, PLAT3, PLC1, PLDALPHA1, PLDP1, PLP3a, PLT1, PME1,
PME3, PnsB1, PnsL4, POB1, POM1, PP2-B1, PP2C52, PPa5, PPC3, PPD6, PPK1, PR5K, PRA1.A2, PRAF1, PRB1, PREP1, PRK6, PRMT4A, PRMT4B, PRS, PRXCA, PSAE-1, PSAL, PSBP-1, PSBP-2,
PSKR2, PTAC16, PUB19, PUB45, PUB9, PUM4, PUP10, PYE, PYL5, PYL6, QRT2, QUA3, RAB1A, RABA4C, RAD23A, RAD9, RALFL20, RALFL22, RALFL6, RAV1, RBL, RBL10, RBL14, RBL15, RBOH F,
RBP47A, RBP47B, RCI3, RDUF1, REF6, REV, REV3, RFL1, RGA1, RGF6, RGP5, RHA2B, RHD3, RHF2A, RHON1, RIBA2, RIC10, RING, RIPK, RKF1, RKF3, RL3, RLM3, RLP35, RLP38,
RLP39, RLP41, RLP42, RLT2, RNEE/G, RNS2, ROL5, ROP1, RPK1, RPK2, RPN1A, RPN1B, RPS15, rps15ae, RPS17, RR1, RRA3, RRP41, RSH2, RSL4, RSZ21, RTFL15, RTFL17, RTFL21, RUL1,
SAC3B, SADHU3-2, SAG29, SAM-2, SAM1, SAMC1, SAUL1, SAUR21, SBE2.2, SBH2, SBT3.12, SCAR2, SCD1, SCL13, scpl35, scpl50, SCRL21, SDG2, SDP1-LIKE, SE, SERK4, SEU, SFC, SGR9, SHOT1,
SHS1, SHV3, SHY2, SIB1, SIG2, SIG4, SK32, sks3, SKS6, SLAH2, SNRK2.10, SNRK2.4, SOB3, SPDS3, SPIK, SPK1, SPL, SPL1, SPL10, SPL12, SPL14, SPL8, SPP, SPPL2, SQE3,
SQP2, SRF4, SRP2, SRS3, SSL1, SSL2, SSP4, STO, STOMAGEN, STOP1, STP12, STP6, STY17, STZ, SUC1, SULTR1;1, SUR1, SURF1, SUVH6, SUVH7, SWI1, TAA1, TAF15, TAF5, TAF6B,
TBL10, TCP11, TCP9, TET17, TET4, TFIIB, THAS1, THFS, THI2.2, TI1, TIC, Tic62, TIL, TIM17-3, TIP1;3, TIP2;2, TIP5;1, TKL, TLP-3, TMKL1, TMM, TMO6, TMT3, TOM3, TOR,
TPC1, TPD1, TPI, TPP2, TPPH, TPPI, TPR2, TPS11, TRFL8, TRM25, TRM9, TRP1, TRZ3, TSD2, TT4, TTL, TTL4, TTN10, TUA5, Tudor2, TWN2, TY1, UBA1, UBC16, UBC25,
UBP14, UBP1A, UBP26, UBQ10, UBQ14, UFO, UGT71C3, UGT71C4, UGT72E2, UGT73B5, UGT76D1, UGT80B1, UKL3, ULT1, UMAMIT10, UMAMIT13, UMAMIT14, UMAMIT36, UMAMIT4, UMAMIT47, UNE10, UNE12, UNE7, UP6, UPL4,
URH2, USP, USPL1, UXS1, VAD1, VCR, VCS, VEL1, VHA-A1, VIN3, VIP2, VLN1, VMA10, VSR3, VSR4, WAG1, WAG2, WAK4, WAKL2, WDR55, WIP3, WNK9, WRKY11, WRKY13, WRKY21,
WRKY23, WRKY24, WRKY3, WRKY39, WRKY47, WRKY61, WRKY64, WRKY67, WRKY68, WRKY7, WRR4, WSD1, XBCP3, XID, XIH, XIK, XK-1, XLG1, XLG2, XND1, XTH24, XTH32, YUC8, ZAP1, ZAT11,
ZAT6, ZF3, ZFN2, ZFP5, ZW18
